Cell adhesion
Homo sapiens, Human Protein Atlas

Genes (480):
CDH17, ALCAM, LAMA3, CD9, ADGRE5, SIGLEC11, MEGF10, PCDHA5, CDH16, ITGA4, TGFBI, LAMB3, PCDHA7, PCDH10, CDH9, AMIGO3, PCDHGA1, CDH12, CD300A, RIPOR2, EDIL3, RELN, PCDHA1, ATP1B1, SIGLEC7,
TNR, CDH6, PCDHB8, LAMA4, EPHA8, COL18A1, ITGB5, CD209, CGREF1, COL6A6, COMP, FREM1, PCDHA11, JUP, CDH24, SPON2, CLSTN1, ITGA6, DSCAML1, CTNND1, PCDHGB1, PCDHB3, THBS2, PCDHGB3, CTNNB1,
PTPRU, CNTNAP1, COL14A1, PXN, FREM2, PCDHAC1, POPDC1, PCDHAC2, PCDHB12, ITGA11, THBS3, CASS4, CDH11, L1CAM, PODXL, PCDHA2, SIGLEC14, SCARF1, NLGN1, AJAP1, SORBS3, NINJ1, CDHR3, MADCAM1, OPCML,
ITGAE, SPP1, IGFALS, MYBPH, CD36, GP5, JAM3, COL7A1, ITGB3, PCDHB13, DPP4, CDH13, ITGA8, CDH18, CSTA, PCDHB5, EPHA4, DSG3, CNTNAP3B, POSTN, PCDHGA8, TINAG, MYBPC3, EMILIN2, LY6D,
CEACAM8, SDK2, KITLG, LAMB4, SRPX, SELPLG, ICAM5, DSC3, ITGA7, LAMC2, MFGE8, COL4A3, CTNNA1, ZAN, SIGLEC5, NECTIN3, NLGN4X, PECAM1, PCDHB1, CD99, PERP, FAT2, SVEP1, CDH4, CADM1,
IBSP, PCDHGA10, RS1, CD34, COL6A3, NECTIN1, ZYX, S100B, FLOT2, AJUBA, PCDHA10, PCDHA9, ICAM4, ITGB6, ITGA2B, TRO, LAMA1, SRPX2, ADAM22, KLC1, PCDHA13, PCDH7, NEO1, BMP10, DSC1,
DPT, PCDH18, MPZL3, PARVB, ADAM2, LRFN3, CDH26, PCDH19, NPHS1, PCDHGA11, VCL, FAT3, JAML, PCDHA6, FBLN7, SELE, ICAM1, ANOS1, SIGLEC1, PCDHA12, DCHS2, AOC3, ADAM23, ITGB7, MSLN,
PCDHB9, CNTN5, CDH1, PGM5, ADGRG1, MUC4, THBS1, EGFL7, DSCAM, MFAP4, PCDHB10, PCDHGA2, CD33, CNTN6, SLAMF1, NLGN2, PCDHB2, FERMT2, ITGA5, PSEN1, ESAM, CDHR4, PKP1, ITGA3, OLR1,
RET, SRC, LPP, MYH10, DSG1, CLSTN3, NTM, PTPRM, NEGR1, CDH15, PCDH9, CD84, NFASC, PCDHB15, PTPRF, BCAM, CLCA2, CDH7, COL28A1, EPHB1, PRKD2, CD99L2, PVR, NID1, COL16A1,
MAG, OMD, CD226, CD93, PCDHB7, ABL1, MMP24, PCDHGA7, NRCAM, CTNNA2, CIB1, SPAM1, PCDH1, LAMB2, SIRPG, LAMA5, LPXN, THBS4, IGFBP7, SPACA4, ATP1B2, ATP4B, PIP5K1C, FREM3, PCDHGC4,
PCDH20, CD22, CSF3R, LSAMP, PCDHB11, CNTNAP4, INPPL1, CCN5, LY9, MYBPC1, ITGB2, TENM3, ABL2, PCDHB14, COL6A1, NPTN, EPHA1, FBLN5, AMTN, ITGA10, ARVCF, CD44, PCDH17, PCDHA3, OLFM4,
CCN2, GP1BA, CNTN1, PCDHGA6, PKP3, PCDHGA9, CX3CL1, PRKCA, PCDHGB7, PKN2, PCDHB4, EPHA3, TNC, NCAM1, ASTN1, FAP, MYBPC2, SIGLEC8, FERMT1, VMP1, NRXN2, GP1BB, TTYH1, DCHS1, MCAM,
SPON1, BMX, COL13A1, COL8A1, BOC, DSG2, SLC23A2, NPNT, FLRT3, CADM2, PDZD2, NRXN1, COL15A1, ITGB8, CYFIP2, TNFAIP6, ROM1, ITGA9, CDHR2, ITGAL, ACKR3, NECTIN2, ITGA2, CDH3, NCAM2,
DSG4, CTNND2, EGFL6, TRIP6, NRXN3, TNFRSF12A, SYMPK, PCDHGC5, MXRA8, ICAM2, CUZD1, VWF, CNTN4, GP9, PCDHGA5, PRKCE, CDH23, NUAK1, AMIGO2, SDK1, CD164, IGSF9B, CD6, MSLNL, LAMB1,
PCDHA8, COL4A6, SCARF2, PCDH11X, CD2, PCDHGC3, CEACAM5, SELP, CDH10, DGCR2, ICAM3, LAMC1, CHL1, NEDD9, APP, ANGPTL3, AMIGO1, ITGAM, TYRO3, NLGN3, CDH22, TMEM8B, CDH2, COL19A1, FLRT2,
TROAP, NLGN4Y, COL12A1, IGSF11, LGALS3BP, ADAM12, SSX2IP, HPSE, ITGA1, CDHR1, CCN1, NCAN, SIGLEC10, ENG, ITGB1, LAMA2, CNTN3, VTN, PCDHB16, CLSTN2, CDH20, LAMC3, HEPACAM, FBLIM1, CTNNA3,
ITGAV, NECTIN4, SELL, MPZL2, ITGAD, ITGB1BP1, DST, PCDH12, PARVG, CADM4, ADGRE2, CEACAM6, CNTNAP2, PCDHGA3, PIK3CB, PCDHGA12, TNXB, JCAD, TENM2, ITGAX, PKP4, PCDHGB6, PCDHA4, CNTNAP5, ADA,
MYH9, DSC2, VCAM1, CCN4, SIGLEC6, CDH8, EMILIN1, CNTN2, RADIL, BCAR1, NID2, SIGLEC9, CXADR, PCDHGB5, RNASE10, FN1, CADM3, SCN1B, PTPRS, FERMT3, PSTPIP1, PCDH8, FAT4, PCDHGB2, PCDH15,
COL8A2, CRTAM, CNTNAP3, PTK7, RHOB, AFDN, SIGLEC12, PCDHB6, PCDH11Y, PODXL2, EPHA2, PCDHGB4, ITGB4, CD47, CD96, COL6A2, OMG, CERCAM, PRPH2, EFS, FAT1, APLP1, NINJ2, PKP2, MOG,
PARVA, PCDHGA4, CDH19, CDH5, ADAM15
